Organism: Homo sapiens
Source: ChEA3 tissue library, muscle
Content: genes co-expressed with the factor in samples of this tissue

Co-expressed genes (300):
JPH2 ZNF710 ARFGAP2 TRAK1 CRY2 RCSD1 OGDH PIP4K2B ZNF853 MFN2 MEF2D PCIF1 DNAJB5 TEF THRA MN1 MVB12B IQSEC1 DYRK1B NOP9 SDHA ALDH4A1 GYS1 MAU2 USP19
ZNF672 PACS2 CHRNA10 DIP2C ARHGEF10L SEMA6C PHF2 REPIN1 TADA2B ACOT2 TFEB PANK4 ZNRF1 NLRX1 TOB2 ZNF784 SLC29A2 SLC24A3 ART1 MLLT6 DAB2IP ZNF592 CLUH RXRA NUDCD3
PROB1 MED24 KLHDC3 ACO2 USP2 STBD1 FAAH CACNG1 IDH2 DGLUCY LRRC47 DENND4B VPS4A WDTC1 CRAT PDK2 EXOC3 PLPP7 TMEM94 PLCD3 ZER1 ALDH5A1 LDHD ACSS2 KAT8
TMEM52 NATD1 NFE2L1 TOM1L2 WDR37 ZHX2 SIRT3 FOXJ2 CARNS1 HIF1AN BCKDHA MIEF2 DCAF11 DYNLL2 TMEM201 KCNJ11 SGCA MOB3C IPO13 PYGM TRIM7 KCNJ12 TRIM54 RPL3L CHAD
PPP1R3B ALKBH5 PLEKHF1 EEF1A2 HSPA2 CELSR2 GPT2 LRRC20 EXTL1 RET DVL1 KCTD2 CBX7 SRF COQ8A SBK1 PRX HSPB8 RPL7P3 TRAPPC9 PTPA KIF13A CD300LG AFG3L2 RNF31
DUSP7 ACADVL ILRUN SP2 ASB16 ESRRB MLXIPL RNF10 RAF1 STAC3 RASD2 NFATC1 ZNF517 SYNPO ANK1 SMARCD3 PLCL1 DCAF8 FBXW4 SYPL2 ATP1A2 PHKG1 PEX5 TLE5 KIF1C
PRKCQ KLHL33 LDB3 PCBP4 SCN4A CAMK2B MAMSTR ASB10 NEURL1 P2RY2 CUL4A ACADS CS CNNM4 TMEM38A CUEDC1 KCNA7 FITM1 ECH1 CACNG6 ADSS1 NOS1 FHL3 SRPK3 IRF2BP1
PLA2G4F AGPAT3 PARVB ACHE ANKRD9 TMEM143 C22orf39 CORO6 FYCO1 FBXL17 AHDC1 STK11 ANKRD23 SLC2A4 CNKSR1 ZNF865 ABCF3 YWHAG FXYD1 TCAP ABCG1 PPM1J C10orf71 CASKIN2 AMER1
TSPAN7 LSM14B TMOD4 SEC14L5 KBTBD4 UBAC1 GPIHBP1 PLEKHH3 MAOB CAMSAP1 RNF157 MYLK2 AP3S2 SIRT2 FOXO4 ALPK3 SLC25A42 AKAP1 FNDC5 NNT MID1IP1 SEMA4D FAM50B PPP1R1A SLC25A12
NKAIN1 NDUFS2 HYAL1 GAMT VWA7 GIMAP6 RBM38 PFKFB1 CAND2 FBXO31 MFNG AKT2 USF2 STAT5B BAG6 DUSP26 CAMK2A URGCP CLPX ACTN2 CACNA1S NECAB3 GTPBP6 TESK1 PRMT7
DLST PEBP4 PFKM MYOZ3 SLC35A4 SPEG PTP4A3 GPT WDR62 PNMT RGMA AVPR2 ACTR1B MAP2K7 DPF3 DUSP29 OR13E1P SNTA1 UPK3A GPD1L RNF123 TAF6L SPSB3 OPLAH HRC
PGM1 ASB8 SLC29A1 ACAD8 NDUFV1 DOP1B RBFOX1 CIROZ CTDNEP1 DNAJB6 MYL2 ARX SRRD MYH7 PIK3C2B KLHL21 P2RX6 HJV CPT1B COX6A2 ATG2A CLCN1 NPEPL1 SLC25A11 KLHL30

Transcription factor: KLF13 (KLF transcription factor 13)
